Disease: mitochondrial pyruvate carrier deficiency
Species: Danio rerio
Database: Alliance of Genome Resources disease annotations
Description: A mitochondrial metabolism disease that is characterized by delayed psychomotor development and lactic acidosis with a normal lactate/pyruvate ratio resulting from impaired mitochondrial pyruvate oxidation and has material basis in homozygous mutation in the BRP44L gene on chromosome 6q27.
Identifier: DOID:0080363
Synonyms: MPC1-RELATED CONDITION; MPYCD
Parent terms: is a autosomal recessive disease; is a lactic acidosis; is a mitochondrial metabolism disease; is a Pyruvate Metabolism, Inborn Errors; is a Psychomotor Disorders
Evidence codes: IEA electronic annotation

Associated genes (1):
- mpc1 (mitochondrial pyruvate carrier 1): implicated via orthology, IEA based on MPC1 (Hsa)
